congenital myopathy 1B
Rattus norvegicus, Alliance of Genome Resources disease annotations

A congenital myopathy that is characterized by multiple areas of reduced mitochondrial oxidative activity running along a limited extent of the longitudinal axis of the muscle fiber, so-called 'minicores' and that has material basis in homozygous or compound heterozygous mutation in the RYR1 gene on chromosome 19q13. Multiminocore disease is broadly classified into four groups: classic form, moderate form with hand involvement, antenatal form with arthrogryposis multiplex congenita, and ophthalmoplegic form.

Identifier: DOID:0080991
Synonyms: autosomal recessive congenital myopathy 1B; CMYO1B; CMYP1B; CONGENITAL MULTICORE MYOPATHY WITH EXTERNAL OPHTHALMOPLEGIA; minicore disease; minicore myopathy
Parent terms: is a congenital myopathy; is a congenital structural myopathy; is a ophthalmoplegia
Evidence codes: IEA electronic annotation

Associated genes (1):
- Ryr1 (ryanodine receptor 1): implicated via orthology, IEA based on RYR1 (Hsa); IEA based on Ryr1 (Mmu)
